hsa-miR-659
Homo sapiens, Harmonizome dataset TargetScan Predicted Nonconserved microRNA Targets

microRNA 659. microRNAs (miRNAs) are short (20-24 nt) non-coding RNAs that are involved in post-transcriptional regulation of gene expression in multicellular organisms by affecting both the stability and translation of mRNAs. miRNAs are transcribed by RNA polymerase II as part of capped and polyadenylated primary transcripts (pri-miRNAs) that can be either protein-coding or non-coding. The primary transcript is cleaved by the Drosha ribonuclease III enzyme to produce an approximately 70-nt stem-loop precursor miRNA (pre-miRNA), which is further cleaved by the cytoplasmic Dicer ribonuclease to generate the mature miRNA and antisense miRNA star (miRNA*) products. The mature miRNA is incorporated into a RNA-induced silencing complex (RISC), which recognizes target mRNAs through imperfect base pairing with the miRNA and most commonly results in translational inhibition or destabilization of the target mRNA. The RefSeq represents the predicted microRNA stem-loop. [provided by RefSeq, Sep 2009] (NCBI Entrez Gene Database, 724029)

Link: http://www.targetscan.org/cgi-bin/targetscan/vert_70/targetscan.cgi?mirg=hsa-miR-659
Set type: microRNA
Association: target gene-microRNA associations predicted using nonconserved miRNA seed sequences
Measurement: association by computational motif search

Genes (377):
LEPROT, THRB, STPG4, UBXN4, CCDC93, ZNHIT6, HLA-DQA1, FRZB, PRPH, CC2D2A, ALPK3, RNF4, GIMAP2, SELENOP, FAM221B, BOLL, AGPAT3, SERPINB3, PSMA1, IGSF23, LRIG3, HPS4, DPY19L4, SLITRK5, AFG2A,
SERPINB4, PTMA, FBRSL1, SIRPB1, DUSP10, PRKACB, EMC4, PABPC4L, UQCC6, TRAT1, SPAG1, TCEAL4, CACNA2D3, CWC25, ANGPTL1, ATP10D, ARHGAP6, CLP1, HSD17B11, IL1RAP, FCRLA, GADD45A, PIGL, UBE2NL, LDLRAP1,
P4HA2, CD8B, GAGE1, ACTN4, PIAS2, SLC66A3, TDRD10, PLEKHA8, AVIL, NPHP1, KIF11, PIGC, TUBD1, KCTD6, SENP8, CDKN2A, CALHM3, TMEM68, ZRANB1, RGS21, GIMAP6, DKK2, CHRNA9, MLIP, SMIM8,
CPA4, ZSCAN2, KRT4, SPHK1, LDLR, CD300LD-AS1, ALG13, TTC1, B4GALT5, LEMD1, FKTN, TRIT1, DSC3, H2AC13, CHEK1, EDC3, MTRF1L, AZI2, RGS9, GARIN5A, EML3, SLC30A8, CA1, AAR2, TPM3,
C12orf76, MYADML2, H4C1, PTPDC1, TMED7-TICAM2, MANBA, C7, CDKL4, TICAM2, TMPRSS3, AHNAK2, DNAJB2, ZIC2, SLC50A1, MST1R, HOMEZ, HACD3, TET1, NPC1L1, ZNF75A, MCM6, CRBN, DDAH2, PATZ1, NFE2L3,
TMEM213, IFIT2, HMGXB4, ZSCAN4, CABP5, AFF4, SLCO2B1, SELP, ZNF623, LHFPL3, CHM, CTC1, ANKRD34B, MYLK, TMEM200A, YJU2, CNOT1, SH3TC2, SNAI3, FLT1, KATNBL1, LINC03042, ANKRD29, HIBADH, AJUBA,
SLC35B4, TRUB1, STRA6, GCAT, SMARCA5, SNX31, MOBP, GATA4, MANSC1, BMPR1B, SPDL1, HLA-F, CABP1, DUSP6, LIMK1, GGA3, ZBED3, OPRM1, CEP78, HLTF, NDUFA6, FSAF1, GRIN2B, ANKRD44, USP18,
CBLN4, LAMP2, TMEM218, NFATC4, PRTG, GOSR1, ISCU, BBIP1, GLRA4, GORAB, WIPI2, JAK3, EGF, NDUFB5, DCUN1D4, GPR88, CDKL5, ADTRP, HFM1, ZFR, FOXK2, CNOT7, AGGF1, UGDH, DSG4,
KIAA1328, TPMT, ZNF135, AGK, NCOA1, SLC46A3, TCEAL9, CA3, POLR3H, FECH, ZPBP2, UBL3, FAM228B, TTLL10, CKAP2L, RHBDD1, ASIC1, TAPBP, SH3D19, RPL15, PPIE, DPF3, CLIC5, IDH3B, MAK16,
ROBO1, LARS1, CYREN, SLC16A10, HDGFL3, SLF2, ATP2B1, CSF2RB, FANCC, DENND11, LINC02872, F5, SNRPF, ACTRT3, PLA2G3, PTDSS2, CPXCR1, VIPAS39, NADK2, ALDH3B2, ODF2L, CTNNBIP1, VPS26A, ZNF471, ECE2,
CAVIN2, COX15, TMCC1, COX18, SNX16, TCF12, GNRHR, PURB, OFD1, PRMT2, GDNF, PTPN1, ADH4, MDGA2, ZFYVE26, DYDC2, BRWD1, TIFAB, CDC42, RUNX2, ODR4, GDAP2, EPM2AIP1, PAK5, ADAT2,
ZNF764, PSG1, ZNF644, KCNB2, CDNF, EPPIN, IL20, POU4F1, PIRT, ZNF185, MEGF10, C6, GET1, SCRN3, EFCAB14, CAPN3, CD44, SLITRK1, SAR1A, CD86, FAH, POFUT3, EPHB2, SPHAR, RUFY3,
ZNF480, RHOJ, NCOA2, CREBRF, ZNF611, ADAMDEC1, PTGER3, PLPP1, SHISA9, RALGPS1, MDH1B, BTAF1, LTBP2, TCEANC2, MBP, ACSL6, FRY, TANGO6, SUV39H2, FOXRED2, ZBTB40, MTOR, USH2A, TNNI3K, TMEM192,
TSPAN3, PRICKLE1, ANKRD27, F2RL1, ADGRL3, FPGT-TNNI3K, RICTOR, PDSS2, CNN3, ROCK2, ESRRB, C6orf120, TLR7, SDC2, AQP11, TNS3, SNX10, FEZ2, GALP, DNAI7, NXPE1, DIO1, PRDX3, B3GALT2, ABCA5,
PXDN, CYP3A4, WDTC1, ENDOD1, INCENP, SPRYD7, LTO1, ADRA2B, TRIM10, PLIN1, DDX21, VPS29, HNF4G, RELN, CHD6, AP3S1, DNMBP, NCALD, ARID3A, SASH1, SLC26A9, KHK, SEMA6D, UCHL5, BAAT,
FAM107B, GOPC
